Organism: Gallus gallus
Source: miEAA, GO Annotations indirect mature

microRNAs (2):
- gga-miR-365-3p
- gga-miR-2131-5p

microRNA set: inflammatory response (GO:0006954)
